Dolichyl Monophosphate Biosynthetic Process (GO:0043048)
Homo sapiens, Enrichr library GO Biological Process 2026

Set type: genes annotated to a Gene Ontology biological process
Resource: http://www.geneontology.org/

Genes (9):
DHDDS, DHRSX, DOLK, DOLPP1, DPM1, DPM2, DPM3, NUS1, SRD5A3
